Compounds and their targets, DGIdb
Organism: Homo sapiens

BD-1008: CYP2D6 (DTC)
ETHYLISOTHIOUREA: CYP2D6 (DTC)
4-(2-AMINOETHYL)BENZENESULFONYL FLUORIDE: CYP2D6 (DTC)
METHAPYRILENE: CYP2D6 (DTC)
CGP 55845: CYP2D6 (DTC)
PI-CLONIDINE: CYP2D6 (DTC)
CLOFIBRIC ACID: CYP2D6 (DTC)
ISOPROPAMIDE: CYP2D6 (DTC)
PENICILLIN V BENZATHINE: CYP2D6 (DTC)
PRIDINOL: CYP2D6 (DTC)
BUCLADESINE: CYP2D6 (DTC)
DENATONIUM BENZOATE: CYP2D6 (DTC)
MEPRYLCAINE: CYP2D6 (DTC)
PNU-99194A: CYP2D6 (DTC)
(S,S)-(+)-FENOTEROL: CYP2D6 (DTC)
DIMETACRINE: CYP2D6 (DTC)
ICI-162846: CYP2D6 (DTC)
NSC-343227: CYP2D6 (DTC)
PIPENZOLATE: CYP2D6 (DTC)
NSC-42258: CYP2D6 (DTC)
(-)-THALIPORPHINE: CYP2D6 (DTC)
(R)-PROCYCLIDINE: CYP2D6 (DTC)
DEXEFAROXAN: CYP2D6 (DTC); CHRNA4 (TTD); ADORA2A (TTD)
ADIPHENINE: CYP2D6 (DTC); CYP1A2 (DTC)
[14C]-TACRINE MONOHYDRATE MONOHYDROCHLORIDE: CYP2D6 (DTC); CYP1A2 (DTC)
METHYL 2-(4-FLUOROBENZAMIDO)BENZOATE: CYP2D6 (DTC); CYP1A2 (DTC)
NCI-10777: CYP2D6 (DTC); CYP1A2 (DTC)
TICRYNAFEN: CYP2D6 (DTC); CYP1A2 (DTC); CYP3A4 (DTC)
BUTANE-2,3-DIONE MONOOXIME: CYP2D6 (DTC); CYP2C19 (DTC)
(S)-AMPA: CYP2D6 (DTC); CYP2C19 (DTC); CYP2C9 (DTC)
PROADIFEN: CYP2D6 (DTC); CYP3A4 (DTC)
BRL-52537: CYP2D6 (DTC); CYP3A4 (DTC); CYP2C19 (DTC)
CARBETAPENTANE: CYP2D6 (DTC); EHMT2 (DTC)
BUFLOMEDIL: CYP2D6 (DTC); EHMT2 (DTC)
ANTAZOLINE: CYP2D6 (DTC); HRH1 (TTD)
HYDRASTININE: CYP2D6 (DTC); HSD17B10 (DTC)
RS 39604: CYP2D6 (DTC); HTR4 (inhibitor; GuideToPharmacology)
GNF-PF-806: CYP2D6 (DTC); IDH1 (DTC)
(S)-NOMIFENSINE: CYP2D6 (DTC); NFKB1 (DTC)
BUTACAINE: CYP2D6 (DTC); XK (TTD)
